Organism: Homo sapiens
Source: miEAA, NPInter mature

microRNAs (3):
- hsa-miR-1260a
- hsa-miR-1260b
- hsa-miR-760

microRNA set: HES7
